Peripartum cardiomyopathy
Homo sapiens, Enrichr library Rare Diseases GeneRIF Gene Lists

Set type: genes associated with a disease
Resource: https://www.ncbi.nlm.nih.gov/gene/about-generif

Genes (13):
- PGF (placental growth factor)
- ADRB1 (adrenoceptor beta 1)
- MIR146A (microRNA 146a)
- PLN (phospholamban)
- TTN (titin)
- CHRM2 (cholinergic receptor muscarinic 2)
- CD274 (CD274 molecule)
- GNB3 (G protein subunit beta 3)
- FLT1 (fms related receptor tyrosine kinase 1)
- PRL (prolactin)
- ACE (angiotensin I converting enzyme)
- PDCD1 (programmed cell death 1)
- VEGFA (vascular endothelial growth factor A)
